Organism: Mus musculus
Source: Enrichr library MGI Mammalian Phenotype 2017
Set type: genes associated with a phenotype

Genes (10):
- Alms1 (ALMS1, centrosome and basal body associated)
- Arhgap35 (Rho GTPase activating protein 35)
- Bbs4 (Bardet-Biedl syndrome 4)
- Glis3 (GLIS family zinc finger 3)
- Inpp5e (inositol polyphosphate-5-phosphatase E)
- Mks1 (MKS transition zone complex subunit 1)
- Nphp3 (nephronophthisis 3 (adolescent))
- Pkhd1 (polycystic kidney and hepatic disease 1)
- Tmem67 (transmembrane protein 67)
- Wwtr1 (WW domain containing transcription regulator 1)

Gene set: MP:0011066 abnormal renal tubule epithelial cell primary cilium morphology
